negative regulation of eating behavior
Bos taurus, Gene Ontology annotations

Any process that stops, prevents or reduces the frequency, rate or extent of eating behavior.

Identifier: GO:1903999
Synonyms: down regulation of eating behavior; down regulation of eating behaviour; down-regulation of eating behavior; down-regulation of eating behaviour; downregulation of eating behavior; downregulation of eating behaviour
Parent terms: is a regulation of eating behavior; is a negative regulation of feeding behavior
Regulates: negatively regulates eating behavior
Aspect: biological process
Evidence codes: IEA electronic annotation

Genes annotated directly (1):
- PYY (peptide YY): involved in, IEA
